Organism: Schizosaccharomyces pombe
Source: PomBase single-locus phenotype annotations (part 4 of 7)

Genes whose perturbation gives this phenotype, continued:
- thi2: thi2delta (deletion, microscopy) PMID:23697806
- pcs2: pcs2delta (deletion, microscopy) PMID:23697806
- bot1: bot1delta (deletion, microscopy) PMID:23697806
- chs2: chs2delta (deletion, microscopy) PMID:23697806
- dam1: dam1delta (deletion, microscopy) PMID:23697806
- rid1: rid1delta (deletion, microscopy) PMID:23697806
- gpd3: gpd3delta (deletion, microscopy) PMID:23697806
- mef2: gfm2delta (deletion, microscopy) PMID:23697806
- gms2: gms2delta (deletion, microscopy) PMID:23697806
- cnt6: cnt6delta (deletion, microscopy) PMID:23697806
- SPOM_SPAC694.02: SPAC694.02delta (deletion, microscopy) PMID:23697806
- SPOM_SPBPB8B6.05C: SPBPB8B6.05cdelta (deletion, microscopy) PMID:23697806
- cgs1: cgs1delta (deletion, microscopy) PMID:23697806
- rhs1: rhs1delta (deletion, microscopy) PMID:23697806
- mug108: mug108delta (deletion, microscopy) PMID:23697806
- mpd2: mpd2delta (deletion, microscopy) PMID:23697806
- SPOM_SPAC1039.06: SPAC1039.06delta (deletion, microscopy) PMID:23697806
- fhn1 (eisosome assembly protein Fhn1): fhn1delta (deletion, microscopy) PMID:23697806
- SPOM_SPCC736.02: SPCC736.02delta (deletion, microscopy) PMID:23697806
- fnx1: fnx1delta (deletion, microscopy) PMID:23697806; fnx1delta (deletion, microscopy) PMID:9710608
- med1: med1delta (deletion, microscopy) PMID:23697806
- arg5: arg5delta (deletion, microscopy) PMID:23697806
- bop1: bop1delta (deletion, microscopy) PMID:23697806
- tre1: tre1delta (deletion, microscopy) PMID:23697806
- fta6: fta6delta (deletion, microscopy) PMID:23697806
- SPOM_SPCC330.03C: SPCC330.03cdelta (deletion, microscopy) PMID:23697806
- otg3: otg3delta (deletion, microscopy) PMID:23697806
- pop2: pop2delta (deletion, microscopy) PMID:23697806
- rpl702 (60S ribosomal protein L7b): rpl702delta (deletion, microscopy) PMID:23697806
- vsb1: vsb1delta (deletion, microscopy) PMID:23697806
- SPOM_SPAC11D3.15: oxp1delta (deletion, microscopy) PMID:23697806
- dhm2: dhm2delta (deletion, microscopy) PMID:23697806
- SPOM_SPAC824.03C: SPAC824.03cdelta (deletion, microscopy) PMID:23697806
- SPOM_SPBC15C4.04C: SPBC15C4.04cdelta (deletion, microscopy) PMID:23697806
- SPOM_SPCC1529.01: SPCC1529.01delta (deletion, microscopy) PMID:23697806
- rps1902: rps1902delta (deletion, microscopy) PMID:23697806
- sep1: sep1+ (wild_type, Overexpression, microscopy) PMID:10491317
- SPOM_SPAC2G11.09: SPAC2G11.09delta (deletion, microscopy) PMID:23697806
- ain1: ain1delta (deletion, microscopy) PMID:23697806
- rec27: rec27delta (deletion, microscopy) PMID:23697806
- SPOM_SPCC777.12C: SPCC777.12cdelta (deletion, microscopy) PMID:23697806
- cmr2: cmr2delta (deletion, microscopy) PMID:23697806
- crr1: crr1delta (deletion, microscopy) PMID:23697806
- sib2: sib2delta (deletion, microscopy) PMID:23697806
- tyr1: tyr1delta (deletion, microscopy) PMID:23697806
- SPOM_SPAC212.01C: SPAC212.01cdelta (deletion, microscopy) PMID:23697806
- mxr2: mxr2delta (deletion, microscopy) PMID:23697806
- imp2: imp2-D109A,R116A (amino_acid_mutation, Not assayed or wild type, microscopy) PMID:26776521; imp2delta (deletion, microscopy) PMID:23697806; imp2-dimer-4A (amino_acid_mutation, Not assayed or wild type, microscopy) PMID:26776521
- rpl302: rpl302delta (deletion, microscopy) PMID:23697806
- dcn1: dcn1delta (deletion, microscopy) PMID:23697806
- doa10: doa10delta (deletion, microscopy) PMID:23697806
- SPOM_SPAC17A5.05C: SPAC17A5.05cdelta (deletion, microscopy) PMID:23697806
- ght5: ght5delta (deletion, microscopy) PMID:23697806
- SPOM_SPCC1739.08C: SPCC1739.08cdelta (deletion, microscopy) PMID:23697806
- mug100 (protein mug100): mug100delta (deletion, microscopy) PMID:23697806
- adh4: adh4delta (deletion, microscopy) PMID:23697806
- mde10: mde10delta (deletion, microscopy) PMID:23697806
- ggt2: ggt2delta (deletion, microscopy) PMID:23697806
- tho4: tho4delta (deletion, microscopy) PMID:23697806
- mug109: mug109delta (deletion, microscopy) PMID:23697806
- gdh2: gdh2delta (deletion, microscopy) PMID:23697806
- rec8: rec8delta (deletion, microscopy) PMID:23697806
- not11: not11delta (deletion, microscopy) PMID:23697806
- SPOM_SPAC8F11.08C: SPAC8F11.08cdelta (deletion, microscopy) PMID:23697806
- abh1: abh1delta (deletion, microscopy) PMID:23697806
- uvi15: uvi15delta (deletion, microscopy) PMID:23697806
- anc1: anc1delta (deletion, microscopy) PMID:23697806
- ucp12: ucp12delta (deletion, microscopy) PMID:23697806
- mat3-Mc (mating type M-specific HMG-box DNA-binding transcription factor Mc at silenced MAT3 locus): mat3-Mcdelta (deletion, microscopy) PMID:23697806
- wtf10: wtf10delta (deletion, microscopy) PMID:23697806
- psp3: psp3delta (deletion, microscopy) PMID:23697806
- SPOM_SPCC1450.12 (uncharacterized protein): SPCC1450.12delta (deletion, microscopy) PMID:23697806
- swi2: swi2delta (deletion, microscopy) PMID:23697806
- rds1: rds1delta (deletion, microscopy) PMID:23697806
- pom2: pom2delta (deletion, microscopy) PMID:23697806
- gfh1: gfh1delta (deletion, microscopy) PMID:23697806; gfh1delta (deletion, microscopy) PMID:19160458
- bqt1: bqt1delta (deletion, microscopy) PMID:23697806
- pab1: pab1delta (deletion, microscopy) PMID:23697806
- hhy1: hhy1delta (deletion, microscopy) PMID:23697806
- trm6: trm6delta (deletion, microscopy) PMID:23697806
- SPOM_SPCC63.06 (WD repeat-containing protein): wdr89delta (deletion, microscopy) PMID:23697806
- pex12: pex12delta (deletion, microscopy) PMID:23697806
- mns1: mns1delta (deletion, microscopy) PMID:23697806
- scs22: scs22delta (deletion, microscopy) PMID:23697806
- SPOM_SPBC651.04 (uncharacterized protein): SPBC651.04delta (deletion, microscopy) PMID:23697806
- mms2: mms2delta (deletion, microscopy) PMID:23697806
- pil2: pil2delta (deletion, microscopy) PMID:23697806
- cki3: cki3delta (deletion, microscopy) PMID:23697806
- nta1: nta1delta (deletion, microscopy) PMID:23697806
- tho5: tho5delta (deletion, microscopy) PMID:23697806
- ade2: ade2delta (deletion, microscopy) PMID:23697806
- btf3: btf3delta (deletion, microscopy) PMID:23697806
- SPOM_SPBC1861.05: SPBC1861.05delta (deletion, microscopy) PMID:23697806
- rpl3601 (60S ribosomal protein L36): rpl3601delta (deletion, microscopy) PMID:23697806
- ort1: ort1delta (deletion, microscopy) PMID:23697806
- tif213: tif213delta (deletion, microscopy) PMID:23697806
- sck1: sck1delta (deletion, microscopy) PMID:23697806
- mmp1: mmp1delta (deletion, microscopy) PMID:23697806
- SPOM_SPBC83.19C: SPBC83.19cdelta (deletion, microscopy) PMID:23697806
- agl1: agl1delta (deletion, microscopy) PMID:23697806
- SPOM_SPCP20C8.02C: SPCP20C8.02cdelta (deletion, microscopy) PMID:23697806
- ies2: ies2delta (deletion, microscopy) PMID:23697806
- mrl1: mrl1delta (deletion, microscopy) PMID:23697806
- rhp7: rhp7delta (deletion, microscopy) PMID:23697806
- maf1: maf1delta (deletion, microscopy) PMID:23697806
- SPOM_SPBC365.16: SPBC365.16delta (deletion, microscopy) PMID:23697806
- cat1: cat1delta (deletion, microscopy) PMID:23697806
- sxa1: sxa1delta (deletion, microscopy) PMID:23697806
- tim21: tim21delta (deletion, microscopy) PMID:23697806
- rps2502: rps2502delta (deletion, microscopy) PMID:23697806
- rtt109: rtt109delta (deletion, microscopy) PMID:23697806
- glt1: glt1delta (deletion, microscopy) PMID:23697806
- pog1: pog1delta (deletion, microscopy) PMID:23697806
- rpl2401: rpl2401delta (deletion, microscopy) PMID:23697806
- mug133: mug133delta (deletion, microscopy) PMID:23697806
- kri1: kri1delta (deletion, microscopy) PMID:23697806
- apl5: apl5delta (deletion, microscopy) PMID:23697806
- SPOM_SPAC29B12.13: SPAC29B12.13delta (deletion, microscopy) PMID:23697806
- hst4: hst4delta (deletion, microscopy) PMID:10512858
- ade10: ade10delta (deletion, microscopy) PMID:23697806
- swc3: swc3delta (deletion, microscopy) PMID:23697806
- arb2: arb2delta (deletion, microscopy) PMID:23697806
- snt1: snt1delta (deletion, microscopy) PMID:23697806
- cue2: cue2delta (deletion, microscopy) PMID:23697806
- rpl3201: rpl3201delta (deletion, microscopy) PMID:23697806
- mib1: mib1delta (deletion, microscopy) PMID:23697806
- opt3: opt3delta (deletion, microscopy) PMID:23697806
- spf38 (U5 snRNP complex subunit Spf38): spf38delta (deletion, microscopy) PMID:23697806
- SPOM_SPAC5H10.07: SPAC5H10.07delta (deletion, microscopy) PMID:23697806
- SPOM_SPAC1B3.01C: SPAC1B3.01cdelta (deletion, microscopy) PMID:23697806
- xks1: xks1delta (deletion, microscopy) PMID:23697806
- rpl4301: rpl4301delta (deletion, microscopy) PMID:23697806
- fil1 (zf-GATA type transcription factor): fil1delta (deletion, microscopy) PMID:23697806
- vrp1: vrp1delta (deletion, microscopy) PMID:23697806
- pof15: pof15delta (deletion, microscopy) PMID:23697806
- SPOM_SPBC3F6.01C (serine/threonine protein phosphatase): hpp5delta (deletion, microscopy) PMID:23697806
- nap2: nap2delta (deletion, microscopy) PMID:23697806; nap2delta (deletion, microscopy) PMID:18474252
- chp1: chp1delta (deletion, microscopy) PMID:23697806
- rbm10 (RNA-binding protein): rbm10delta (deletion, microscopy) PMID:23697806
- sod22: sod22delta (deletion, microscopy) PMID:23697806
- gas4: gas4delta (deletion, microscopy) PMID:23697806
- cox24: cox24delta (deletion, microscopy) PMID:23697806
- srb11: srb11delta (deletion, microscopy) PMID:23697806
- SPOM_SPAC227.17C: rea1delta (deletion, microscopy) PMID:23697806
- bgs2: bgs2::his3 (disruption, Null, microscopy) PMID:11069657; bgs2delta (deletion, microscopy) PMID:23697806; bgs2+ (wild_type, Overexpression, microscopy) PMID:11069657
- rav2: rav2delta (deletion, microscopy) PMID:23697806
- met11 (methylenetetrahydrofolate reductase Met11): met11delta (deletion, microscopy) PMID:23697806
- SPOM_SPAC14C4.04: SPAC14C4.04delta (deletion, microscopy) PMID:23697806
- rng9: rng9delta (deletion, microscopy) PMID:23697806
- tvp23: tvp23delta (deletion, microscopy) PMID:23697806
- SPOM_SPBC18E5.08: SPBC18E5.08delta (deletion, microscopy) PMID:23697806
- SPOM_SPBC4.06 (acid phosphatase): SPBC4.06delta (deletion, microscopy) PMID:23697806
- rtc5 (V-type ATPase inhibitor and disassembly protein linked to MTOR): rtc5delta (deletion, microscopy) PMID:23697806
- mcp3: mcp3delta (deletion, microscopy) PMID:23697806
- clr4: clr4delta (deletion, microscopy) PMID:23697806
- dph6: dph6delta (deletion, microscopy) PMID:23697806
- ggg1: ggg1delta (deletion, microscopy) PMID:23697806
- SPOM_SPBC21B10.08C (uncharacterized protein): SPBC21B10.08cdelta (deletion, microscopy) PMID:23697806
- ptc2: ptc2delta (deletion, microscopy) PMID:23697806
- isu1: isu1delta (deletion, microscopy) PMID:23697806
- SPOM_SPACUNK4.15: SPACUNK4.15delta (deletion, microscopy) PMID:23697806
- git11: git11delta (deletion, microscopy) PMID:23697806
- pxd1: pxd1delta (deletion, microscopy) PMID:23697806; pxd1delta (deletion, microscopy) PMID:25203555
- lsm8: lsm8delta (deletion, microscopy) PMID:23697806
- tpp1: tpp1delta (deletion, microscopy) PMID:23697806
- hem12: hem12delta (deletion, microscopy) PMID:23697806
- mrm1: mrm1delta (deletion, microscopy) PMID:23697806
- cki1: cki1delta (deletion, microscopy) PMID:23697806
- wdr44: wdr44delta (deletion, microscopy) PMID:23697806
- arg4: arg4delta (deletion, microscopy) PMID:23697806
- mpp6: mpp6delta (deletion, microscopy) PMID:23697806
- SPOM_SPAC27D7.11C: SPAC27D7.11cdelta (deletion, microscopy) PMID:23697806
- pho8: pho8delta (deletion, microscopy) PMID:23697806
- idh2: idh2delta (deletion, microscopy) PMID:23697806
- SPOM_SPBPB2B2.14C: SPBPB2B2.14cdelta (deletion, microscopy) PMID:23697806
- SPOM_SPAPB1E7.08C: SPAPB1E7.08cdelta (deletion, microscopy) PMID:23697806
- SPOM_SPAC23D3.03C: SPAC23D3.03cdelta (deletion, microscopy) PMID:23697806
- vps35: vps35delta (deletion, microscopy) PMID:23697806
- ppk3: ppk3delta (deletion, microscopy) PMID:23697806
- SPOM_SPBC12D12.05C: SPBC12D12.05cdelta (deletion, microscopy) PMID:23697806
- got1: got1delta (deletion, microscopy) PMID:23697806
- apn2: apn2delta (deletion, microscopy) PMID:23697806
- vid27: vid27delta (deletion, microscopy) PMID:23697806
- SPOM_SPBC800.12C: SPBC800.12cdelta (deletion, microscopy) PMID:23697806
- ade7 (phosphoribosylaminoimidazolesuccinocarboxamide synthase): ade7delta (deletion, microscopy) PMID:23697806
- SPOM_SPAC2C4.09: SPAC2C4.09delta (deletion, microscopy) PMID:23697806
- sgt2: sgt2delta (deletion, microscopy) PMID:23697806
- rrp14: rrp14delta (deletion, microscopy) PMID:23697806
- eki1 (choline kinase): eki1delta (deletion, microscopy) PMID:23697806
- crt10 (WD repeat protein Crt10, involved in ribosomal RNA decay): crt10delta (deletion, microscopy) PMID:23697806
- pof10: pof10delta (deletion, microscopy) PMID:23697806
- SPOM_SPAPB2B4.07: SPAPB2B4.07delta (deletion, microscopy) PMID:23697806
- rpt4: rpt4delta (deletion, microscopy) PMID:23697806
- SPOM_SPCC794.03: SPCC794.03delta (deletion, microscopy) PMID:23697806
- nak1: nak1+ (wild_type, Overexpression, microscopy) PMID:12427731; nak1+ (wild_type, Overexpression, microscopy) PMID:15615784
- atg20: atg20delta (deletion, microscopy) PMID:23697806
- ppk24: ppk24delta (deletion, microscopy) PMID:23697806
- crn1: crn1delta (deletion, microscopy) PMID:23697806
- SPOM_SPACUNK4.09: SPACUNK4.09delta (deletion, microscopy) PMID:23697806
- lmb1: lmb1delta (deletion, microscopy) PMID:23697806
- pds5 (sister chromatid cohesion factor Pds5): pds5delta (deletion, microscopy) PMID:23697806
- ilv6 (acetolactate synthase regulatory subunit Ilv6): ilv6delta (deletion, microscopy) PMID:23697806
- rqc1: rqc1delta (deletion, microscopy) PMID:23697806
- tal1: tal1delta (deletion, microscopy) PMID:23697806
- ams1: ams1delta (deletion, microscopy) PMID:23697806
- bdf2: bdf2delta (deletion, microscopy) PMID:23697806
- alr1: alr1delta (deletion, microscopy) PMID:23697806
- SPOM_SPBC12C2.03C: SPBC12C2.03cdelta (deletion, microscopy) PMID:23697806
- meu43: meu43delta (deletion, microscopy) PMID:23697806
- SPOM_SPBC16E9.02C: SPBC16E9.02cdelta (deletion, microscopy) PMID:23697806; SPBC16E9.02cdelta (deletion, microscopy) PMID:15797925
- mdm31: mdm31delta (deletion, microscopy) PMID:23697806
- psg1: psg1delta (deletion, microscopy) PMID:23697806
- txl1: txl1delta (deletion, microscopy) PMID:23697806; txl1delta (deletion, microscopy) PMID:17476701
- aif1 (flavoprotein): aif1delta (deletion, microscopy) PMID:23697806
- gef2: gef2delta (deletion, microscopy) PMID:23697806
- dom34: dom34delta (deletion, microscopy) PMID:23697806
- rec12: rec12delta (deletion, microscopy) PMID:23697806
- yea4: yea4delta (deletion, microscopy) PMID:23697806
- mud1: mud1delta (deletion, microscopy) PMID:23697806
- SPOM_SPBC16A3.02C (uncharacterized protein): SPBC16A3.02cdelta (deletion, microscopy) PMID:23697806
- SPOM_SPAC521.03: SPAC521.03delta (deletion, microscopy) PMID:23697806
- SPOM_SPBC30D10.05C (sepiapterin reductase): nre1delta (deletion, microscopy) PMID:23697806
- pas4 (peroxin pas4): pas4delta (deletion, microscopy) PMID:23697806
- SPOM_SPAC23G3.05C (RGS domain-containing family protein): rax1delta (deletion, microscopy) PMID:23697806
- SPOM_SPAC1687.14C: SPAC1687.14cdelta (deletion, microscopy) PMID:23697806
- SPOM_SPAC1952.10C: SPAC1952.10cdelta (deletion, microscopy) PMID:23697806
- SPOM_SPCC320.03 (transcription factor): rgt1delta (deletion, microscopy) PMID:23697806
- yar1: yar1delta (deletion, microscopy) PMID:23697806
- SPOM_SPAC17G6.03: efn3delta (deletion, microscopy) PMID:23697806
- meu7: meu7delta (deletion, microscopy) PMID:23697806
- mfm3 (M-factor precursor Mfm3): mfm3delta (deletion, microscopy) PMID:23697806
- rex4: rex4delta (deletion, microscopy) PMID:23697806
- trm10: trm10delta (deletion, microscopy) PMID:23697806
- isp3: isp3delta (deletion, microscopy) PMID:23697806; isp3delta (deletion, microscopy) PMID:15797925
- cmb1: cmb1delta (deletion, microscopy) PMID:23697806
- fep1: fep1delta (deletion, microscopy) PMID:23697806
- cdc8: cdc8-27 (amino_acid_mutation, Not assayed or wild type, microscopy) PMID:15743909; cdc8+ (wild_type, Overexpression, microscopy) PMID:19244341
- gid7 (WD repeat-containing protein): gid7delta (deletion, microscopy) PMID:23697806
- rfp1: rfp1delta (deletion, microscopy) PMID:23697806
- cfh4: cfh4delta (deletion, microscopy) PMID:23697806
- hht2: hht2delta (deletion, microscopy) PMID:23697806
- gti1: gti1delta (deletion, microscopy) PMID:23697806
- SPOM_SPBC1703.13C: mir1delta (deletion, microscopy) PMID:23697806
- rhp26: rhp26delta (deletion, microscopy) PMID:23697806
- dmc1: dmc1delta (deletion, microscopy) PMID:23697806
- erv41: erv41delta (deletion, microscopy) PMID:23697806
- dot2: dot2delta (deletion, microscopy) PMID:23697806
- gid2: gid2delta (deletion, microscopy) PMID:23697806
- hob1: hob1delta (deletion, microscopy) PMID:23697806; hob1delta (deletion, microscopy) PMID:15615784
- azr1: azr1delta (deletion, microscopy) PMID:23697806
- SPOM_SPCC736.13: SPCC736.13delta (deletion, microscopy) PMID:23697806
- tls1: tls1delta (deletion, microscopy) PMID:23697806
- set11: set11delta (deletion, microscopy) PMID:23697806
- SPOM_SPBC23G7.10C: SPBC23G7.10cdelta (deletion, microscopy) PMID:23697806
- lag1: lag1delta (deletion, microscopy) PMID:23697806
- coy1: coy1delta (deletion, microscopy) PMID:23697806
- sdu1: sdu1delta (deletion, microscopy) PMID:23697806
- mok12: mok12delta (deletion, microscopy) PMID:23697806
- dni1: dni1delta (deletion, microscopy) PMID:23697806
- SPOM_SPCC1020.07: SPCC1020.07delta (deletion, microscopy) PMID:23697806
- mok14: mok14delta (deletion, microscopy) PMID:23697806
- SPOM_SPBC1347.09: SPBC1347.09delta (deletion, microscopy) PMID:23697806
- plb5: plb5delta (deletion, microscopy) PMID:23697806
- SPOM_SPBC660.17C: SPBC660.17cdelta (deletion, microscopy) PMID:23697806
- SPOM_SPAC2F3.18C: SPAC2F3.18cdelta (deletion, microscopy) PMID:23697806
- naa20: naa20delta (deletion, microscopy) PMID:23697806
- acl4: acl4delta (deletion, microscopy) PMID:23697806
- slr1: slr1delta (deletion, microscopy) PMID:23697806
- nog2: nog2delta (deletion, microscopy) PMID:23697806
- SPOM_SPAC3A12.06C: SPAC3A12.06cdelta (deletion, microscopy) PMID:23697806
- pro2: pro2delta (deletion, microscopy) PMID:23697806
- pdc202: pdc202delta (deletion, microscopy) PMID:23697806
- mug161: mug161delta (deletion, microscopy) PMID:23697806
- erg28: erg28delta (deletion, microscopy) PMID:23697806
- SPOM_SPBC1778.09: SPBC1778.09delta (deletion, microscopy) PMID:23697806
- spn2: spn2delta (deletion, microscopy) PMID:23697806
- rap1: rap1delta (deletion, microscopy) PMID:23697806
- atx1 (Cu chaperone Atx1): atx1delta (deletion, microscopy) PMID:23697806
- myh1: myh1delta (deletion, microscopy) PMID:23697806; myh1delta (deletion, microscopy) PMID:18675827
- cta3: cta3delta (deletion, microscopy) PMID:23697806
- duc1: duc1delta (deletion, microscopy) PMID:23697806
- bcs1: bcs1delta (deletion, microscopy) PMID:23697806
- SPOM_SPAC22G7.03: SPAC22G7.03delta (deletion, microscopy) PMID:23697806
- shm2: shm2delta (deletion, microscopy) PMID:23697806
- ubp12: ubp12delta (deletion, microscopy) PMID:23697806
- rsa1: rsa1delta (deletion, microscopy) PMID:23697806
- mug122: mug122delta (deletion, microscopy) PMID:23697806
- ryh1: ryh1delta (deletion, microscopy) PMID:23697806
- SPOM_SPAC11D3.17: SPAC11D3.17delta (deletion, microscopy) PMID:23697806
- mnh1: mnh1delta (deletion, microscopy) PMID:23697806
- fpb26: fbp26delta (deletion, microscopy) PMID:23697806
- lsb5: lsb5delta (deletion, microscopy) PMID:23697806
- csr103: csr103delta (deletion, microscopy) PMID:23697806
- SPOM_SPCC777.02 (transcription factor): SPCC777.02delta (deletion, microscopy) PMID:23697806
- acp2: acp2+ (wild_type, Overexpression, microscopy) PMID:15743909; acp2delta (deletion, microscopy) PMID:23697806; acp2delta (deletion, microscopy) PMID:15743909
- dlc1 (dynein light chain Dlc1): dlc1delta (deletion, microscopy) PMID:23697806; dlc1delta (deletion, microscopy) PMID:11907273
- mgs1: mgs1delta (deletion, microscopy) PMID:23697806
- rps502: rps502delta (deletion, microscopy) PMID:23697806
- SPOM_SPCC417.11C: SPCC417.11cdelta (deletion, microscopy) PMID:23697806
- dca7: dca7delta (deletion, microscopy) PMID:23697806
- rip1: rip1delta (deletion, microscopy) PMID:23697806
- SPOM_SPBC18H10.09: SPBC18H10.09delta (deletion, microscopy) PMID:23697806
- atg14: atg14delta (deletion, microscopy) PMID:23697806
- ght1: ght1delta (deletion, microscopy) PMID:23697806
- mok11: mok11delta (deletion, microscopy) PMID:23697806
- SPOM_SPCC18.02 (transporter): SPCC18.02delta (deletion, microscopy) PMID:23697806
- SPOM_SPAC2F3.05C: SPAC2F3.05cdelta (deletion, microscopy) PMID:23697806
- uro1 (uricase): uro1delta (deletion, microscopy) PMID:23697806
- rrp8: rrp8delta (deletion, microscopy) PMID:23697806
- SPOM_SPCC757.04: SPCC757.04delta (deletion, microscopy) PMID:23697806
- SPOM_SPAC186.07C: SPAC186.07cdelta (deletion, microscopy) PMID:23697806
- lys2 (homoaconitate hydratase Lys2): lys2delta (deletion, microscopy) PMID:23697806
- SPOM_SPBC21D10.08C: SPBC21D10.08cdelta (deletion, microscopy) PMID:23697806
- snf30: snf30delta (deletion, microscopy) PMID:23697806
- rpl2301: rpl2301delta (deletion, microscopy) PMID:23697806
- ely5 (nuclear pore protein Ely5): ely5delta (deletion, microscopy) PMID:23697806
- rps1401 (40S ribosomal protein uS11): rps1401delta (deletion, microscopy) PMID:23697806
- gpl1: gpl1delta (deletion, microscopy) PMID:23697806
- SPOM_SPAC56F8.12 (uncharacterized protein): SPAC56F8.12delta (deletion, microscopy) PMID:23697806
- otu1: otu1delta (deletion, microscopy) PMID:23697806
- sfp1 (transcription factor Sfp1): sfp1delta (deletion, microscopy) PMID:23697806
- ser1: ser1delta (deletion, microscopy) PMID:23697806
- smn1: smn1+ (wild_type, Overexpression, microscopy) PMID:10749974
- pkr1: pkr1delta (deletion, microscopy) PMID:23697806
- rga9: rga9delta (deletion, microscopy) PMID:23697806
- SPOM_SPAC22F8.03C (uncharacterized protein): SPAC22F8.03cdelta (deletion, microscopy) PMID:23697806
- hmt2: hmt2delta (deletion, microscopy) PMID:23697806
- wat1: wat1-17 (amino_acid_mutation, Not assayed or wild type, microscopy) PMID:24586893
- SPOM_SPAC22F8.05 (alpha,alpha-trehalose-phosphate synthase): SPAC22F8.05delta (deletion, microscopy) PMID:23697806
- any1: any1delta (deletion, microscopy) PMID:23697806
- mam301: mam301delta (deletion, microscopy) PMID:23697806
- rkr1: rkr1delta (deletion, microscopy) PMID:23697806
- rga5: rga5delta (deletion, microscopy) PMID:11737264
- sec63: sec63delta (deletion, microscopy) PMID:23697806
- ale1: ale1delta (deletion, microscopy) PMID:23697806
- atg44: atg44delta (deletion, microscopy) PMID:23697806
- wsc1: wsc1delta (deletion, microscopy) PMID:23697806
- SPOM_SPCC1672.11C: SPCC1672.11cdelta (deletion, microscopy) PMID:23697806
- trm13: trm13delta (deletion, microscopy) PMID:23697806
- SPOM_SPBC3B8.06: SPBC3B8.06delta (deletion, microscopy) PMID:23697806
- but1: but1delta (deletion, microscopy) PMID:23697806
- tif6: tif6delta (deletion, microscopy) PMID:23697806
- mug191: mug191delta (deletion, microscopy) PMID:23697806
- ptf1: ptf1delta (deletion, microscopy) PMID:23697806
- SPOM_SPBC428.12C (peptidyl-prolyl cis-trans isomerase E): SPBC428.12cdelta (deletion, microscopy) PMID:23697806
- cbp6: cbp6delta (deletion, microscopy) PMID:23697806
- sei1: sei1delta (deletion, microscopy) PMID:23697806
- yps1: yps1delta (deletion, microscopy) PMID:23697806
- ell1 (RNA polymerase II transcription elongation factor Ell1): ell1delta (deletion, microscopy) PMID:23697806
- gcs1: gcs1delta (deletion, microscopy) PMID:23697806
- mug42: mug42delta (deletion, microscopy) PMID:23697806
- rnp24: rnp24delta (deletion, microscopy) PMID:23697806
- mtl16: mtl16delta (deletion, microscopy) PMID:23697806
- swd2 (Set1C complex subunit Swd2.1): swd2delta (deletion, microscopy) PMID:23697806
- gaf1: gaf1delta (deletion, microscopy) PMID:23697806
- meu31: meu31delta (deletion, microscopy) PMID:23697806
- exg2 (glucan glucosidase exg2): exg2delta (deletion, microscopy) PMID:23697806
- fkh2: fkh2-T314E (amino_acid_mutation, Not assayed or wild type, microscopy) PMID:18059475; fkh2-S462E (amino_acid_mutation, Not assayed or wild type, microscopy) PMID:18059475
- mik1: mik1delta (deletion, microscopy) PMID:23697806; mik1delta (deletion, microscopy) PMID:1706223
- xdj1: xdj1delta (deletion, microscopy) PMID:23697806
- SPOM_SPBC1348.09: SPBC1348.09delta (deletion, microscopy) PMID:23697806
- pex16: pex16delta (deletion, microscopy) PMID:23697806
- klp8: klp8delta (deletion, microscopy) PMID:23697806
- atl1 (alkyltransferase-like protein Atl1): atl1delta (deletion, microscopy) PMID:23697806
- ifa38 (ketoreductase): ifa38delta (deletion, microscopy) PMID:23697806
- sqs2 (G-patch type RNA-binding protein): sqs2delta (deletion, microscopy) PMID:23697806
- mug124: mug124delta (deletion, microscopy) PMID:23697806
- SPOM_SPBC19G7.04: SPBC19G7.04delta (deletion, microscopy) PMID:23697806
- psg2: psg2delta (deletion, microscopy) PMID:23697806
- igo1: igo1delta (deletion, microscopy) PMID:23697806; igo1delta (deletion, microscopy) PMID:26776736
- rpl1102: rpl1102delta (deletion, microscopy) PMID:23697806
- mug64: mug64delta (deletion, microscopy) PMID:23697806
- din1 (RNA NAD-cap (NAD-forming) hydrolase/RNA pyrophosphohydrolase Din1): din1delta (deletion, microscopy) PMID:23697806
- arg6: arg6delta (deletion, microscopy) PMID:23697806
- end3: end3delta (deletion, microscopy) PMID:23697806
- the13: the13delta (deletion, microscopy) PMID:23697806
- pal2: pal2delta (deletion, microscopy) PMID:23697806
- ppk18: ppk18delta (deletion, microscopy) PMID:26776736
- SPOM_SPCC13B11.03C: SPCC13B11.03cdelta (deletion, microscopy) PMID:23697806
- klp9: klp9delta (deletion, microscopy) PMID:23697806
- syj1: syj1delta (deletion, microscopy) PMID:23697806
- cox17: cox17delta (deletion, microscopy) PMID:23697806
- tpi1: tpi1delta (deletion, microscopy) PMID:23697806
- SPOM_SPAC1039.01: SPAC1039.01delta (deletion, microscopy) PMID:23697806
- cbm1: cbm1delta (deletion, microscopy) PMID:23697806
- psd1 (phosphatidylserine decarboxylase Psd1): psd1delta (deletion, microscopy) PMID:23697806
- nfs1 (cysteine desulfurase Nfs1): nfs1delta (deletion, microscopy) PMID:23697806
- cid14: cid14delta (deletion, microscopy) PMID:16478992
- sac12: sac12delta (deletion, microscopy) PMID:23697806
- SPOM_SPAC29B12.11C: SPAC29B12.11cdelta (deletion, microscopy) PMID:23697806
- ght4: ght4delta (deletion, microscopy) PMID:23697806
- snt2: snt2delta (deletion, microscopy) PMID:23697806
- ptr2: ptr2delta (deletion, microscopy) PMID:23697806
- spd1: spd1delta (deletion, microscopy) PMID:23697806
- coq5: coq5delta (deletion, microscopy) PMID:23697806
- sgo2: sgo2delta (deletion, microscopy) PMID:23697806
- arp1: arp1delta (deletion, microscopy) PMID:23697806; arp1delta (deletion, microscopy) PMID:25736293
- atg6: atg6delta (deletion, microscopy) PMID:23697806
- SPOM_SPAC212.02: SPAC212.02delta (deletion, microscopy) PMID:23697806
- SPOM_SPCC895.08C: SPCC895.08cdelta (deletion, microscopy) PMID:23697806
- dbs2: dbs2delta (deletion, microscopy) PMID:23697806
- ypt4: ypt4delta (deletion, microscopy) PMID:23697806; ypt4delta (deletion, microscopy) PMID:28944093
- trm61: trm61delta (deletion, microscopy) PMID:23697806
- npc2: npc2delta (deletion, microscopy) PMID:23697806
- SPOM_SPAC4G8.04: SPAC4G8.04delta (deletion, microscopy) PMID:23697806
- SPOM_SPAC29A4.02C (translation elongation factor EF-1 gamma subunit): SPAC29A4.02cdelta (deletion, microscopy) PMID:23697806
- wtf5: wtf5delta (deletion, microscopy) PMID:23697806
- srx1: srx1delta (deletion, microscopy) PMID:23697806
- odr1: odr1delta (deletion, microscopy) PMID:23697806
- ade8 (adenylosuccinate lyase Ade8): ade8delta (deletion, microscopy) PMID:23697806
- mug114: mug114delta (deletion, microscopy) PMID:23697806
- vts1: vts1delta (deletion, microscopy) PMID:23697806
- sfk1: sfk1delta (deletion, microscopy) PMID:23697806
- alg10: alg10delta (deletion, microscopy) PMID:23697806
- cfr1 (CHS5-like protein Cfr1): cfr1delta (deletion, microscopy) PMID:23697806
- pet127: pet127delta (deletion, microscopy) PMID:23697806
- SPOM_SPCC24B10.06: SPCC24B10.06delta (deletion, microscopy) PMID:23697806
- cti6 (Rpd3L histone deacetylase complex PHD finger subunit Cti6): cti6delta (deletion, microscopy) PMID:23697806
- SPOM_SPBC56F2.05C: SPBC56F2.05cdelta (deletion, microscopy) PMID:23697806
- lcf1: lcf1delta (deletion, microscopy) PMID:23697806
- cys2: cys2delta (deletion, microscopy) PMID:23697806
- ssn6: ssn6delta (deletion, microscopy) PMID:23697806
- hrb1: hrb1delta (deletion, microscopy) PMID:23697806
- cox13: cox13delta (deletion, microscopy) PMID:23697806
- SPOM_SPAC56E4.03: SPAC56E4.03delta (deletion, microscopy) PMID:23697806
- yop1: yop1delta (deletion, microscopy) PMID:23697806
- SPOM_SPAP32A8.02: SPAP32A8.02delta (deletion, microscopy) PMID:23697806
- SPOM_SPAC23H3.12C: SPAC23H3.12cdelta (deletion, microscopy) PMID:23697806
- sif2: sif2delta (deletion, microscopy) PMID:23697806
- SPOM_SPAC922.04: SPAC922.04delta (deletion, microscopy) PMID:23697806
- mal1: mal1delta (deletion, microscopy) PMID:23697806
- rpl2102 (60S ribosomal protein eL21): rpl2102delta (deletion, microscopy) PMID:23697806
- trs130: trs130delta (deletion, microscopy) PMID:23697806
- nnr2: nnr2delta (deletion, microscopy) PMID:23697806
- pof12: pof12delta (deletion, microscopy) PMID:23697806
- pkp1: pkp1delta (deletion, microscopy) PMID:23697806
- trm402: trm402delta (deletion, microscopy) PMID:23697806
- mcp1: mcp1delta (deletion, microscopy) PMID:23697806; mcp1delta (deletion, microscopy) PMID:15797925
- pof9: pof9delta (deletion, microscopy) PMID:23697806

Phenotype: viable vegetative cell with normal cell morphology
A cell phenotype observed in the vegetative growth phase of the life cycle in which a cell has normal volume, dimensions and shape, and is viable.
Identifier: FYPO:0002177
Synonyms: viable vegetative cell with normal cell shape and size; viable vegetative cell with normal morphology
Parent terms: is a normal vegetative cell morphology; is a viable vegetative cell
